Hif3a
Mus musculus, miEAA, miRTarBase mature

microRNAs (5):
mmu-miR-466f-3p mmu-miR-29c-3p mmu-miR-466i-3p mmu-miR-29b-3p mmu-miR-29a-3p
